Organism: Danio rerio
Source: Alliance of Genome Resources disease annotations
Evidence codes: IEA electronic annotation

Associated genes (7):
- actb1 (actin, beta 1): implicated via orthology, IEA based on ACTB (Hsa)
- mif (macrophage migration inhibitory factor): marker via orthology, IEA based on MIF (Hsa)
- hmga2 (high mobility group AT-hook 2): implicated via orthology, IEA based on HMGA2 (Hsa)
- actb2 (actin, beta 2): implicated via orthology, IEA based on ACTB (Hsa)
- bmpr1aa (bone morphogenetic protein receptor type 1Aa): implicated via orthology, IEA based on BMPR1A (Hsa)
- smo (smoothened, frizzled class receptor): implicated via orthology, IEA based on SMO (Hsa)
- bmpr1ab (bone morphogenetic protein receptor type 1Ab): implicated via orthology, IEA based on BMPR1A (Hsa)

Further genes annotated to more specific terms (23):
- akt1 (AKT serine/threonine kinase 1)
- bmp4 (bone morphogenetic protein 4)
- eif4ebp1 (eukaryotic translation initiation factor 4E binding protein 1)
- flna (filamin A, alpha (actin binding protein 280))
- gli2a (GLI family zinc finger 2a)
- gli2b (GLI family zinc finger 2b)
- gli3 (GLI family zinc finger 3)
- ifng1 (interferon gamma 1)
- ifng1r (interferon gamma related)
- mapre2 (microtubule-associated protein, RP/EB family, member 2)
- mmp9 (matrix metallopeptidase 9)
- mtor (mechanistic target of rapamycin kinase)
- pik3ca (phosphatidylinositol-4,5-bisphosphate 3-kinase, catalytic subunit alpha)
- ptena (phosphatase and tensin homolog A)
- ptenb (phosphatase and tensin homolog B)
- rheb (Ras homolog, mTORC1 binding)
- rhebl1 (Ras homolog, mTORC1 binding like 1)
- sec23b (SEC23 homolog B, coat complex II component)
- tsc1a (TSC complex subunit 1a)
- tsc1b (TSC complex subunit 1b)
- tsc2 (TSC complex subunit 2)
- tubb5 (tubulin, beta 5)
- wdpcp (WD repeat containing planar cell polarity effector)

Disease: hamartoma
A benign neoplasm characterized by disorganized tissue formed by a mixture of cells native to a particular anatomical location.
Identifier: DOID:3462
Synonyms: hamartomas; hamartomatous polyp
Parent terms: is a benign neoplasm
Child terms with annotated genes: hamartoma syndrome (17); congenital heart defects, hamartomas of tongue, and polysyndactyly (1); multiple benign circumferential skin creases on limbs (2); Pallister-Hall syndrome (3)
